Organism: Mus musculus
Source: Gene Ontology annotations
Aspect: biological process
Evidence codes: IDA direct assay; IEA electronic annotation; IMP mutant phenotype; ISO sequence orthology; ISS sequence or structural similarity

Genes annotated directly (5):
- Apoe (apolipoprotein E): acts upstream of or within, ISO
- Asap1 (ArfGAP with SH3 domain, ankyrin repeat and PH domain1): acts upstream of or within, IDA (occurs in neuron) PMID:23050017
- Fstl4 (follistatin-like 4): acts upstream of or within, IMP (occurs in retinal ganglion cell) PMID:24573299
- Grin3a (glutamate receptor ionotropic, NMDA3A): involved in, ISS; ISO; IEA
- Ptprs (protein tyrosine phosphatase receptor type S): involved in, IMP PMID:22519304

Genes annotated directly: involved in, ISO (4):
- Hdac2 (histone deacetylase 2)
- Mecp2 (methyl CpG binding protein 2)
- Ngfr (nerve growth factor receptor (TNFR superfamily, member 16))
- Plk2 (polo like kinase 2)

Further genes annotated to more specific terms (9):
Dtnbp1 Grm5 Nlgn1 Ube3a Efna1 Nlgn3 Dnm3 Pten Ngef

GO term: negative regulation of dendritic spine development
Any process that decreases the rate, frequency, or extent of dendritic spine development, the process whose specific outcome is the progression of the dendritic spine over time, from its formation to the mature structure.
Identifier: GO:0061000
Parent terms: is a negative regulation of developmental process; is a regulation of dendritic spine development
Regulates: negatively regulates dendritic spine development
Child terms with annotated genes: negative regulation of dendritic spine morphogenesis (9)
